Compound: Xeruborbactam
Species: Homo sapiens
Database: Probes & Drugs

Targets (7):
- BLAKPC-2: biochemical pActivity 8.72
- BLANDM-1: biochemical pActivity 7.26
- BLAZ: inhibitor
- CAT (catalase): biochemical pActivity 5.96
- KPC-2: inhibitor; covalent
- OXA-23: biochemical pActivity 9.13
- OXA-48: inhibitor; covalent
